Compounds and their targets, Probes & Drugs
Organism: Homo sapiens
Each line gives the genes, then the name.

BCL2 (cellular pActivity 4.93); MCL1 (cellular pActivity 4.8) -> PD142393
BCL2 (cellular pActivity 5.0); MCL1 (cellular pActivity 5.82) -> PD142399
BCL2 (cellular pActivity 5.12); MCL1 (cellular pActivity 5.27) -> PD142397
BCL2 (cellular pActivity 5.32); MCL1 (cellular pActivity 5.22) -> MCL-1/BCL-2-IN-3
BCL2 (cellular pActivity 5.65); MCL1 (cellular pActivity 5.64) -> PD142392
BCL2 (cellular pActivity 6.34); BCL2L1 (cellular pActivity 6.37) -> PD146910
BCL2 (cellular pActivity 6.45); BCL2L1 (cellular pActivity 7.92) -> PPC10
BCL2 (cellular pActivity 6.5); BCL2L1 (cellular pActivity 7.89) -> PPC9
BCL2 (cellular pActivity 6.74); BCL2L1 (cellular pActivity 7.89) -> PPC7
BCL2 (cellular pActivity 6.8); BCL2L1 (biochemical pActivity 8.0; cellular pActivity 7.66) -> PD146526
BCL2 (cellular pActivity 6.84); BCL2L1 (cellular pActivity 7.75) -> PD146494
BCL2 (cellular pActivity 6.89); BCL2L1 (cellular pActivity 7.02) -> PD146556
BCL2 (cellular pActivity 7.27); BCL2L1 (cellular pActivity 7.89) -> PPC8
BCL2 (cellular pActivity 8.48) -> PUMA BH3 (trifluoroacetate salt)
BCL2 (cellular pActivity 8.88); BCL2L1 (cellular pActivity 8.82) -> PD173424
BCL2 (degrader); HDAC1 (inhibitor) -> AN-9
BCL2 (inhibitor, antagonist; biochemical pActivity 10.0); BCL2L1 (antagonist; biochemical pActivity 9.3) -> Lisaftoclax
BCL2A1 (biochemical pActivity 5.37) -> Bfl-1-IN-2
BCL2A1 (biochemical pActivity 7.66; cellular pActivity 6.43) -> Bfl-1-IN-5
BCL2A1 (covalent) -> PD234739
BCL2A1 (covalent) -> PD234746
BCL2A1 (covalent) -> PD234747
BCL2A1 (covalent) -> PD234751
BCL2A1 (covalent) -> PD234756
BCL2A1 (covalent) -> PD234757
BCL2A1 (covalent; biochemical pActivity 4.73) -> PD234754
BCL2A1 (covalent; biochemical pActivity 4.74) -> PD234742
BCL2A1 (covalent; biochemical pActivity 4.99) -> PD234755
BCL2A1 (covalent; biochemical pActivity 5.48) -> PD234758
BCL2A1 (covalent; biochemical pActivity 5.49) -> PD234759
BCL2A1 (covalent; biochemical pActivity 5.52) -> PD234750
BCL2A1 (covalent; biochemical pActivity 6.48); BID (biochemical pActivity 6.33) -> PD234743
BCL2A1 (covalent; biochemical pActivity 7.38); MCL1 (biochemical pActivity 7.29) -> PD169848
BCL2A1 (covalent; biochemical pActivity 7.48); MCL1 (biochemical pActivity 7.46) -> PD170156
BCL2A1 (covalent; biochemical pActivity 7.51); MCL1 (biochemical pActivity 6.97) -> PD169853
BCL2A1 (covalent; biochemical pActivity 8.09); MCL1 (biochemical pActivity 7.54) -> PD169830
BCL2A1 (inhibitor; covalent) -> PD194639
BCL2A1 (inhibitor; covalent) -> PD195528
BCL2L1 (antagonist) -> foselutoclax
BCL2L1 (antagonist; biochemical pActivity 5.33); MCL1 (antagonist; biochemical pActivity 5.54); BCL2 (antagonist; biochemical pActivity 5.96) -> OBATOCLAX
